Organism: Xenopus laevis
Source: Alliance of Genome Resources disease annotations
Evidence codes: IEA electronic annotation

Associated genes (2):
- hmox1.L (heme oxygenase 1 L homeolog): marker via orthology, IEA based on HMOX1 (Hsa)
- hmox1.S (heme oxygenase 1 S homeolog): marker via orthology, IEA based on HMOX1 (Hsa)

Disease: varicocele
A condition characterized by the dilated tortuous veins of the SPERMATIC CORD with a marked left-sided predominance. Adverse effect on male fertility occurs when varicocele leads to an increased scrotal (and testicular) temperature and reduced testicular volume.
Identifier: DOID:12337
Synonyms: scrotal varices; Varicoceles
Parent terms: is a vascular disease; is a male reproductive system disease; is a pelvic varices
